# beta-Glucans

Organism: Homo sapiens
Source: Harmonizome dataset CTD Gene-Chemical Interactions
Set type: chemical
Association: gene-chemical associations by manual literature curation
Measurement: association by literature curation

Genes (14):
- CCL2 (C-C motif chemokine ligand 2)
- CD40 (CD40 molecule)
- CD69 (CD69 molecule)
- CD80 (CD80 molecule)
- CD86 (CD86 molecule)
- IFNG (interferon gamma)
- IL10 (interleukin 10)
- IL12A (interleukin 12A)
- IL12B (interleukin 12B)
- IL23A (interleukin 23 subunit alpha)
- IL6 (interleukin 6)
- MYD88 (MYD88 innate immune signal transduction adaptor)
- SYK (spleen associated tyrosine kinase)
- TNF (tumor necrosis factor)

Link: http://ctdbase.org/detail.go?type=chem&acc=D047071
